Relations of Homo sapiens PCDHB9 in curated interaction databases, through Pathway Commons

PCDHB9 interacts with PCDHB3 (BioGRID) [PMID 33961781].